YWHAZ (Homo sapiens): relations recorded in MSigDB transcription factor motif sets

YWHAZ has its expression controlled by AHR; ATF1; ATF2; ATF3; CREB1; GTF2A1; GTF2A2; JUN; LEF1; MAZ; MYB; MYOD1; NR1H3; PAX4; PBX1; REL; RELA; REPIN1; SOX9; SP1; SPI1; SRF; TCF3; TFAP4.